# Mental deficiency

Organism: Homo sapiens
Source: DisGeNET, all sources
Class: Mental or Behavioral Dysfunction

Score 0.3 or more (139):
- BDNF (brain derived neurotrophic factor)
- PTEN (phosphatase and tensin homolog)
- ADK (adenosine kinase)
- PARP1 (poly(ADP-ribose) polymerase 1)
- ADRA2B (adrenoceptor alpha 2B)
- APC (APC regulator of Wnt signaling pathway)
- ASCL1 (achaete-scute family bHLH transcription factor 1)
- CA8 (carbonic anhydrase 8 (inactive))
- CALCA (calcitonin related polypeptide alpha)
- CASP2 (caspase 2)
- CCNA2 (cyclin A2)
- ENTPD1 (ectonucleoside triphosphate diphosphohydrolase 1)
- SLC31A1 (solute carrier family 31 member 1)
- DCC (DCC netrin 1 receptor)
- DYNC1H1 (dynein cytoplasmic 1 heavy chain 1)
- DNMT3A (DNA methyltransferase 3 alpha)
- EEF1B2 (eukaryotic translation elongation factor 1 beta 2)
- FASN (fatty acid synthase)
- FGFR2 (fibroblast growth factor receptor 2)
- FOXG1 (forkhead box G1)
- FMR1 (fragile X messenger ribonucleoprotein 1)
- FOLR1 (folate receptor alpha)
- GAMT (guanidinoacetate N-methyltransferase)
- GNAS (GNAS complex locus)
- GRIN2B (glutamate ionotropic receptor NMDA type subunit 2B)
- HEXA (hexosaminidase subunit alpha)
- NDST1 (N-deacetylase and N-sulfotransferase 1)
- INPP4A (inositol polyphosphate-4-phosphatase type I A)
- KCNA2 (potassium voltage-gated channel subfamily A member 2)
- LETM1 (leucine zipper and EF-hand containing transmembrane protein 1)
- MCC (MCC regulator of Wnt signaling pathway)
- MECP2 (methyl-CpG binding protein 2)
- MEF2C (myocyte enhancer factor 2C)
- NAGLU (N-acetyl-alpha-glucosaminidase)
- NF1 (neurofibromin 1)
- NTF4 (neurotrophin 4)
- PAX6 (paired box 6)
- PEX6 (peroxisomal biogenesis factor 6)
- PMM2 (phosphomannomutase 2)
- PRKCG (protein kinase C gamma)
- RALGDS (ral guanine nucleotide dissociation stimulator)
- KDM5A (lysine demethylase 5A)
- RGS7 (regulator of G protein signaling 7)
- SC5D (sterol-C5-desaturase)
- SCN1A (sodium voltage-gated channel alpha subunit 1)
- SCN8A (sodium voltage-gated channel alpha subunit 8)
- SLC2A1 (solute carrier family 2 member 1)
- SURF1 (SURF1 cytochrome c oxidase assembly factor)
- TAF2 (TATA-box binding protein associated factor 2)
- TBCD (tubulin folding cofactor D)
- TH (tyrosine hydroxylase)
- VIP (vasoactive intestinal peptide)
- VRK1 (VRK serine/threonine kinase 1)
- YY1 (YY1 transcription factor)
- ZMYM2 (zinc finger MYM-type containing 2)
- ALDH5A1 (aldehyde dehydrogenase 5 family member A1)
- PDHX (pyruvate dehydrogenase complex component X)
- KDM5C (lysine demethylase 5C)
- H3-4 (H3.4 histone, cluster member)
- H4C3 (H4 clustered histone 3)
- H4C2 (H4 clustered histone 2)
- PRKRA (protein activator of interferon induced protein kinase EIF2AK2)
- SYNGAP1 (synaptic Ras GTPase activating protein 1)
- CACNA1G (calcium voltage-gated channel subunit alpha1 G)
- AP4M1 (adaptor related protein complex 4 subunit mu 1)
- NRXN1 (neurexin 1)
- HDAC4 (histone deacetylase 4)
- SRGAP3 (SLIT-ROBO Rho GTPase activating protein 3)
- ZBTB40 (zinc finger and BTB domain containing 40)
- FRY (FRY microtubule binding protein)
- CNKSR1 (connector enhancer of kinase suppressor of Ras 1)
- STAG1 (STAG1 cohesin complex component)
- DEAF1 (DEAF1 transcription factor)
- RAI1 (retinoic acid induced 1)
- CHL1 (cell adhesion molecule L1 like)
- ASCC3 (activating signal cointegrator 1 complex subunit 3)
- CAPN10 (calpain 10)
- ERLIN2 (ER lipid raft associated 2)
- MAN1B1 (mannosidase alpha class 1B member 1)
- SHANK2 (SH3 and multiple ankyrin repeat domains 2)
- KDM6B (lysine demethylase 6B)
- CIC (capicua transcriptional repressor)
- MED13L (mediator complex subunit 13L)
- AP4E1 (adaptor related protein complex 4 subunit epsilon 1)
- SIN3A (SIN3 transcription regulator family member A)
- SETBP1 (SET binding protein 1)
- KIFBP (kinesin family binding protein)
- DISC1 (DISC1 scaffold protein)
- SCAPER (S-phase cyclin A associated protein in the ER)
- LARP7 (La ribonucleoprotein 7, transcriptional regulator)
- TMCO1 (transmembrane and coiled-coil domains 1)
- AHI1 (Abelson helper integration site 1)
- GON4L (gon-4 like)
- PHIP (PHIP subunit of CUL4-Ring ligase complex)
- UBR7 (ubiquitin protein ligase E3 component n-recognin 7)
- LINS1 (lines homolog 1)
- BBS7 (Bardet-Biedl syndrome 7)
- ELP2 (elongator acetyltransferase complex subunit 2)
- ZCCHC8 (zinc finger CCHC-type containing 8)
- TRMT1 (tRNA methyltransferase 1)
- RABL6 (RAB, member RAS oncogene family like 6)
- POLR3B (RNA polymerase III subunit B)
- PECR (peroxisomal trans-2-enoyl-CoA reductase)
- WDR45B (WD repeat domain 45B)
- INPP5E (inositol polyphosphate-5-phosphatase E)
- SNX14 (sorting nexin 14)
- SLC4A10 (solute carrier family 4 member 10)
- CHD8 (chromodomain helicase DNA binding protein 8)
- STRA6 (signaling receptor and transporter of retinol STRA6)
- NSD1 (nuclear receptor binding SET domain protein 1)
- TMEM135 (transmembrane protein 135)
- TSEN34 (tRNA splicing endonuclease subunit 34)
- SRD5A3 (steroid 5 alpha-reductase 3)
- L2HGDH (L-2-hydroxyglutarate dehydrogenase)
- NAA15 (N-alpha-acetyltransferase 15, NatA auxiliary subunit)
- TTI2 (TELO2 interacting protein 2)
- TSEN2 (tRNA splicing endonuclease subunit 2)
- COL18A1 (collagen type XVIII alpha 1 chain)
- DOCK8 (dedicator of cytokinesis 8)
- COQ5 (coenzyme Q5, methyltransferase)
- ACBD6 (acyl-CoA binding domain containing 6)
- HYCC1 (hyccin PI4KA lipid kinase complex subunit 1)
- CNDP1 (carnosine dipeptidase 1)
- MFSD2A (MFSD2 lysolipid transporter A, lysophospholipid)
- SHANK3 (SH3 and multiple ankyrin repeat domains 3)
- PRRT2 (proline rich transmembrane protein 2)
- C12orf57 (chromosome 12 open reading frame 57)
- ZNF526 (zinc finger protein 526)
- RAB39B (RAB39B, member RAS oncogene family)
- ARL14EP (ARF like GTPase 14 effector protein)
- METTL23 (methyltransferase 23, arginine)
- UROC1 (urocanate hydratase 1)
- PTCHD1 (patched domain containing 1)
- CCBE1 (collagen and calcium binding EGF domains 1)
- TSEN54 (tRNA splicing endonuclease subunit 54)
- KANSL1 (KAT8 regulatory NSL complex subunit 1)
- LAMA1 (laminin subunit alpha 1)
- WDR62 (WD repeat domain 62)
- KIF7 (kinesin family member 7)

Score below 0.1, mostly text-mined (9):
- CHD2 (chromodomain helicase DNA binding protein 2)
- TIMM8A (translocase of inner mitochondrial membrane 8A)
- AFF2 (ALF transcription elongation factor 2)
- L1CAM (L1 cell adhesion molecule)
- SLC6A4 (solute carrier family 6 member 4)
- SPAST (spastin)
- PQBP1 (polyglutamine binding protein 1)
- NCAPG2 (non-SMC condensin II complex subunit G2)
- MCPH1 (microcephalin 1)

UMLS: C0917816
